# ARID3A

Organism: Homo sapiens
Source: Harmonizome dataset JASPAR Predicted Transcription Factor Targets
Set type: transcription factor
Association: target gene-transcription factor associations predicted using known transcription factor binding site motifs
Measurement: association by computational motif search

AT rich interactive domain 3A (BRIGHT-like). This gene encodes a member of the ARID (AT-rich interaction domain) family of DNA binding proteins. It was found by homology to the Drosophila dead ringer gene, which is important for normal embryogenesis. Other ARID family members have roles in embryonic patterning, cell lineage gene regulation, cell cycle control, transcriptional regulation, and possibly in chromatin structure modification. [provided by RefSeq, Jul 2008] (NCBI Entrez Gene Database, 1820)

Genes (1471):
ATP11B NDUFS7 ZUP1 SH2B3 CPA5 GPR17 FDXR GLS MIR504 GARIN5B FKBP9 TEFM FILIP1 CES5A NT5E MGP IQCF3 IFIT1 LYG2 SOX6 TOX4 TIPIN PTPN5 SNX10 UBR4
MYG1 PNLIPRP2 BLM GNG4 GSTO2 GHITM CDC37 ERCC3 SH3RF1 AMACR CEP76 MIEN1 SZT2 PAK3 OVGP1 TCIRG1 ZNF608 HLA-DQB1 UCMA SDK2 FNIP2 POP1 GLRX2 MED17 CRNKL1
PABIR3 RPL39 PTAFR LMF1 ZNF169 ONECUT2 FABP5 CCL28 SEMA7A H2AC21 FCER2 GK FANCD2OS SNRNP48 C4orf36 FBXO39 MAGEB5 ZW10 PARL ERLIN2 UBE2L6 STIP1 ACTL6A PPP1CB ZFAND5
GALNT10 CFAP97 RUNDC1 CLDN2 ABL1 EPN1 TTC23L PNN TRIM38 GNRHR SLC7A2 SBNO2 SMC2 GPR50 CACNA1C TMEM242 CRLS1 DOLPP1 CAGE1 HIF1AN ZNF865 SEPTIN2 ROMO1 FSD2 SRSF5
ISCA1 ETNPPL RABAC1 SLC39A9 FGF6 COMMD3 ENOPH1 SUGCT OR9I1 TSLIG3A MR1 TRPC5 TEX46 SCN3B DSG4 RLIM RIBC2 NES ZCCHC9 TAFA4 CABIN1 SLC16A5 MRGPRF RANBP1 ARL4A
CPLX1 PLA2G4C FCAMR NOAZFP TBC1D7 CSTF3 DBF4 PCBP2 CASP8AP2 RBM6 CMAHP MPIG6B GOLGA2 ATP6V1A CDT1 SNORD88A ACOT12 SCG5 GJA1 UGT2B7 TXNDC2 SH2D5 HAS2 C17orf67 COX7C
MYL6 AHCYL2 FAXC ADAM5 DDX50 UNC13B CD55 OTUB1 SERPINB6 CASQ2 SLC43A3 MEAF6 ASAP1 PIGP ZNF174 FABP2 SPATS2 DPY30 RNF220 SHKBP1 SNORD15A BACH1 COPS6 RAB28 VSTM2L
PTGR3 MRPL27 CLRN1 THNSL1 RLF DHX57 DCTN6 ACOT1 DNAJC15 ZAN DCUN1D2 MIR34B SNORD32A LDLRAD4 CLEC5A CES1 C12orf60 OR7A17 MED29 MASP1 TNS4 RALBP1 PIR RTEL1 PIBF1
PPP1R21 TONSL OR6X1 MIOX TMEM268 PRXL2A C16orf90 H3C3 ZBTB17 LIF RPL30 CAMK2D ZFAND2B NRF1 MIR107 KCNJ2 HAO1 INTS13 MATN2 COL9A3 CERS2 UBA6 GMFG SHCBP1L MAP7D2
TSACC RIPK2 FEZF2 KDM2B CTSB FYN ASPH PROS1 EAF2 MYRFL SGF29 UBE2O EDN3 LYZ MORN4 MLF2 ABTB2 CRX TESPA1 IFNA4 IZUMO3 TCF25 KCTD13 EIF4G3 SLC36A2
L3MBTL4 MAP2K7 DLEU2 SYTL4 MUSK SLC15A4 PLD1 BNIP2 TMT1A EXO5 CNGA4 LAMTOR4 COG4 KAT5 HOXC10 STEAP2 CEP85L NGRN KRT83 TBC1D19 EFCAB5 WFDC2 ZCCHC12 LONRF2 ISLR2
ELOVL3 FGF12 MIR183 MID1IP1 PNKP POLR1B LVRN ANKRD6 CYP2G1P CDHR1 SLC12A4 RABGEF1 STARD8 CPNE5 CORIN RREB1 CSRNP1 DUSP15 OVOS2P LRRC59 SMIM10L2A TSPYL1 GGH SERTAD4 PIAS2
SPATA16 MAML2 NFKBIB HSP90AA1 PSMD4 RWDD4 TMPRSS11D WDR7 ABCC10 KANSL1L CTXN3 FOXP1 BET1 MAP2K6 MFAP2 NKX2-5 SLPI ABHD18 LIMK2 EPAS1 ZFP57 BMP4 SMARCD2 NDUFAB1 WDR41
ELK1 PLAAT1 ZFP91 CORO7 ANO3 FBXL7 NEK3 HRK PNISR NLRP1 GARIN1B RP2 ICE2 RFPL3S CADPS LARS2 IRF1 CCDC162P PDS5A RAD21 MYO3B TESMIN OR9Q2 UBAC2 CYP3A5
DTNB MAGEB16 KRABD3 SORL1 AWAT1 DCDC2C GRAMD4 AP3S2 RPS3 PDZRN4 PM20D1 TTC1 ITGAM ANKRD16 SUFU RETREG3 GP1BA GJD4 SCGN BCAM MORC3 CDSN TNN MIRLET7D MS4A7
LTBP1 GAMT FRAT2 UBE2Z RNF20 KCNK10 MPL DIS3L IZUMO2 SPNS1 EBP RINT1 USP10 TMEM50B TRIM15 SLC9A7 FAM53B C4orf46 BEX2 KRTAP2-4 CCL11 PITPNB KDM5C PDZRN3 INTS15
PCDHA7 SLX4IP ELOVL5 KRTAP5-4 ELAPOR2 CD22 NDUFB5 OR4C15 OR6K6 SLC16A7 MIR216A CD200R1 SRR MRPS27 RPL27A KBTBD7 TINAG GLP1R NOL10 MCL1 MYO1B ZBTB5 SLC6A3 ADGRF1 BRD4
TCAM1P TIGD2 GLB1L3 KIN MAP1LC3B MME CLDN14 PHKG2 CYSLTR1 YES1 HNRNPF TRIM31 ELAVL1 XKR4 LRRC9 RPS6KA4 PCDHA6 DAZAP1 CLTB VAMP7 GPR75 YJU2 PCDHB3 OR4A16 MCTP2
IL13 OR5W2 ANP32A VAPA KLF2 CDC42BPG NFATC2 SLC17A5 DDX46 CNTN5 SHISA9 DUSP18 LRRC7 ASIC4 SCOC OAZ1 SV2A FRS2 HTATSF1 RPL21 TERF2 TAB1 LANCL3 AASDHPPT B3GALT2
H2AC11 ANKRD45 CMKLR2 ACSM2A IL23R CHST2 C3orf80 RFX4 DBX1 MTHFSD SNRPD1 GSK3B PEX11B GAD1 PLET1 BTBD18 SEMA3B LOC81691 PGP DLGAP5 RNMT PSMD5 DHRS9 DIPK2A CENPT
KIF14 TUBA8 CACNA1B STOX2 ATOSB ENY2 RBM18 TNMD GON7 ZBED4 S100A8 ATP6V1B2 OR5C1 BFSP2 TSKS RHOU OR5L2 YARS2 TMED2 NXN TCEANC CHKA SLC6A15 MMP19 OTOGL
SEC63 NPM1 SMCO2 HSPA14 RALGAPA2 GABRB2 CLIC4 POU4F2 CIAPIN1 EIF4EBP3 IRAK4 ATRAID TUBB SFTA2 CCDC92 FUT8 DRG1 NEDD4L AP3M1 MIR135B SNAI1 RAB11FIP3 SLITRK4 SPINDOC LDHA
NIPA2 CPB1 OR10J3 CEP120 ESRP1 NAALAD2 MOGAT1 CACNA2D4 FBXO25 SNORD69 SENP8 CHCHD6 FOXR2 RAD54B AHSG DPT SFT2D3 NKG7 PRKAR1A YIF1A HSPB3 NADSYN1 UGT2A2 OCIAD1 CACHD1
OR4C11 RGN GOLGB1 ZNF436 ARAP2 C1QTNF12 NPR1 MYO7B TMEM258 CELF6 PTPRZ1 CSRP3 APLP1 OR4A47 N4BP1 NAA30 PELI1 HDAC6 LRIG1 OR2A14 SLC29A4 TRIM47 H2BC6 SYF2 UBE2B
ZNF791 PRDX6 CHL1 ST18 ZC3HAV1 P2RY1 EBAG9 USP33 GTF3C4 WDR53 BRD7 OR56A3 KSR2 VEZF1 CDH8 VCPKMT RPS29 FOXD4 REG3A GLUD1 SLC25A33 LTN1 FAHD1 ADCYAP1 OGDH
YIPF7 SOS1 RPA2 DTL ZNF773 JAKMIP3 DPYSL4 ANKRD29 C1RL TMC4 SERINC1 LEFTY2 ABCC12 HMOX2 SHISAL2A QPRT RNASE2 MLH3 GASK1A SLC16A10 CHRNA5 TAF7 CAMK2A TMEM9B ZNF394
CSRP1 CRK TLR1 CKAP2 JAZF1 PKM TMEM130 OR6B3 MAOB HNRNPU ATP5MC1 WAPL EPYC DDX56 MYOD1 LMO4 AIMP1 CYP2C9 OTUD6A IFNE PITPNC1 GADD45A KCNK13 WNT3A CLCC1
SLC45A4 SIX4 HYAL6P SHROOM2 OLFM2 MKX NPL IL9 PRSS3P1 LRRFIP2 GLO1 CRBN FBXO27 UBP1 RGS20 IL17F TMEM115 IL17RE THSD1 MRPL15 OLFML3 PDSS2 HAAO MAPRE2 NFATC1
CALM3 NSD3 RPS8 IRF2BPL ABCB4 GLB1L CTSL CRYBB1 CUL5 CADM3 ZNF654 NXPE4 SMTNL1 COPE SRP54 VAC14 LMAN1 ENOX2 ADGRE1 DTD2 NFKBIZ SLC34A1 TMLHE MRGPRD MAD2L1
STBD1 SIK3 ARNT CPSF3 GRM1 SGK3 DUS4L CPA2 CYP4F2 DEF6 CCL21 RANBP17 SLC6A14 MTRF1L OR9G4 OR2D2 CD226 SUSD1 KLF14 METTL27 KCTD5 PROSER1 RMDN1 GTF3C3 PATJ
MIR193B SRI RCOR3 ALDH1A1 NCCRP1 BPGM CCDC88B PSAP TSPAN18 SULF1 UBE2V1 RPS6 OR5M10 ZNF598 SPINK13 KCTD11 SNORD73A RMI1 MDN1 AGBL5 SEMA3E MACROH2A1 SAMD3 PSMD11 ASPSCR1
TYR KIF15 LYPLAL1 RXRG CCDC169 ADAM22 JADE3 DUSP29 MAP3K7 STK10 DPM2 SLC23A1 EIF3B TMEM237 SVIP SOWAHA ZDHHC7 RAI2 XPNPEP3 GAREM1 UPP1 TES SKI ANP32E PRKAG2
RNF38 MTAP PACC1 SLC14A1 CTNNAL1 ZMYM1 RPE PRMT8 CMTM7 ZC3H7B GATM MED8 E2F6 PRND KANK1 LRRIQ1 KIT USH1C CD101 FASLG NRIP1 SMNDC1 OR11H4 DCLK3 AK7
LRIT2 SH3KBP1 ZNF764 PILRB SACK1D KRTAP4-1 PREX2 SLC15A5 RUNDC3B HDAC4 ASL SERPINB8 C2CD5 VTA1 PAX1 UBL5 NKAIN3 CYP1A1 SEC14L5 NRROS CCDC83 KCNAB2 IGFL3 KRTAP13-2 TNFRSF11B
LRCOL1 WAS NAXE FAT3 BLVRB EMC6 ZFX ARHGEF26 WHRN C3orf38 CDK4 OR4D5 ZBTB40 ORC4 OR2AK2 ATP1A4 CAV2 ZNF804B STK32A PPARGC1A TOP1 RTCB ACOT9 LRRTM4 PRKACB
TNKS SLC39A11 FGF11 ANXA2 ACE APOBEC3B UTS2B HMMR CLMP TPH1 FBXO31 RWDD2A NKAPD1 GNAS TMOD2 MPP3 PIK3CB RDH10 LILRB3 DACH1 SLC22A4 ENTPD8 CYP11A1 GABARAPL1 FBXO30
EFNA1 NPHS2 SMARCA4 MCM7 ZNF729 CHN1 CLP1 LSAMP OLAH SCP2D1 IL6R GRK4 PCDHGB6 WWTR1 TAF2 UBAP1 ZNF384 NLRP12 FAM170A PSAT1 DOCK3 KRT10 CDK13 PHC3 AK1
ZKSCAN8 C8orf48 NDUFB8 CYP4F8 HGSNAT OR51B2 THOC3 CEP85 CHRNA3 DYSF SKINT1L PRSS35 TNR HCFC1 ITPR3 LECT2 MRPS6 EGR1 YTHDC1 MGAM CENPS ADRA1B ZSCAN30 MLH1 G6PC3
LRIF1 FHDC1 SDHA C1QTNF5 ST7L ABCG4 CGA ADAT1 CRTAP ZFP30 RIOK1 KATNB1 CBX1 FAM241B KIF9 DDI1 IL31RA MCTS2 NAA40 RPL6 MASTL GRID2IP ITGAE ALOX12 TRAF2
SEMA3A RASD1 NSUN2 ADAM33 LRRC8D CD276 IQGAP1 MMP11 TMEM40 NKAP LRP1 OTUD6B LRRC57 PRM3 CDK19 PRKCG CALHM1 OR10A3 IKBIP DMD VPS35 DENND5A ARL5B GNRH1 CKLF
SNRPC SNORA36B CYP4F3 VAMP1 MRPS18C RBM5 PGAM5 RBPJ ADAMTSL2 SOX2 ATP6V0A4 POLR1C PYM1 PPM1L MOCS3 IFT81 F2RL2 SFT2D2 ZDHHC15 ARMCX3 KALRN RCBTB1 KLRD1 API5 GSTO1
SCAF4 SPTLC1 MEPCE GUCY2EP KANK2 DLC1 ZNF106 CHODL SRD5A1 SLC25A35 CYRIA WDR47 CRIP3 BCL2A1 PTF1A SPAM1 TBCB CCKAR KCNK18 TRIM61 MAGI2 OR2V1 MIR486-1 CFP TWSG1
CMTM8 MIR599 OR2L13 OR5K4 CNIH4 SQOR EFNA2 TBC1D31 RPE65 PGS1 HYPK HMG20B SCN5A UTY ASPM ASB9 SUSD3 CLDN8 H4C16 MYNN WDR33 TSKU NTPCR FOXK2 CALM1
TRIB3 PLPPR4 PKD1L3 BLTP2 ZCCHC17 FBXO6 MAP3K2 ENTPD2 CIRBP HIVEP2 CALCB PCDHA5 H2BC9 BICD1 RIPK1 APPBP2 FAM229B OR4C12 ZNF717 PLAAT3 PAM16 RELB SP110 KLHL28 OPA3
BBOF1 GRPEL2 MAPK8IP2 RBMX LYSMD3 DNAJC18 NUP58 CTSF TRAPPC2 EHD3 ARL2 OR5T2 SMR3A KLHL6 AADAC SLC17A8 CCNE2 CYB5R4 SHISA2 LRCH1 POU2F1 USP7 C20orf173 VCPIP1 RENBP
SET JAM2 PIAS4 HRNR OR1B1 WTAP EME1 PCDHB17P FAM3A CGGBP1 IGFALS PSTPIP1 DAO PAX8 PEX5 ORC2 HAP1 SLC16A8 GRIK1 RCAN2 NXF3 PIK3CD MCC CXCL13 OTUB2
RIBC1 TRIM55 TMSB15A MECP2 HBG2 KLHL25 WDR73 TMC6 PDE4B PLCB4 CCNF CHRM3 CYP27A1 DACT2 PTPN3 TIGD4 YTHDF2 ZFP42 GZMH PTPN11 RBAK CDH26 ENPEP JOSD1 PSRC1
OR6C75 TULP1 MRPL40 XRCC6 EIF5B SSR4 ZNF652 PEAK1 SEBOX ARHGEF2 ALKBH4 GTF3C5 NOP58 GRB10 ANKS4B TGM1 NENF MON1B BTRC FAM111A VWCE STAT4 SKAP2 PDGFRL TASOR
RPL15 PCGF3 IFT88 H2AC14 SLC25A42 SARAF PTK2 BST2 MSANTD4 PIN1 LDHD ARPP21 BTG2 LYNX1 AKNAD1 JAML MAK MROH2A VRTN CLEC4M PRELID3A QPCTL OR10H3 NOP10 MN1
MZT2A FTO LYZL1 DEDD SH2D2A SKP2 FRZB DNAH11 TBCK RILPL1 PCED1A FBXO15 NANOG COX7A2 MIR218-1 PRKAG3 MIR1264 PABPC5 CACNG1 C6 TRNAU1AP TSPAN31 POLR2D CNTF CLEC14A
TRPC6 EXOSC4 ANKRD60 NLGN1 ZNF780B CDX2 PCLO STX11 MTM1 LRRTM3 GRIA3 TIGD3 LTBP2 SLC25A22 GABPB2 ADORA1 IL3RA VAMP5 APOO ZNF354B TRPM8 OR5AK2 FAU CMA1 ITFG1
ATP6V0A2 METTL22 GGA2 RPS19BP1 HAPLN1 CNIH3 CFAP96 OR2M3 TNFRSF19 ELAVL4 MEPE OBP2B MAMDC2 TXK TAS2R39 ACTBL2 NTRK2 IFITM1 RNF144A CNN1 BTNL2 RC3H2 ITPA BCL2L14 SHBG
ZNF217 RNH1 GRIN3A TM9SF2 SETD5 PLSCR3 HOXA11 ITGB4 VWDE SRSF11 OR10P1 PKN1 BTBD8 RFX3 PICALM PHOSPHO1 SMARCD3 TRAM1L1 TXLNA MAB21L3 ABLIM1 CPA6 EFNA3 PHTF1 BAZ1A
TEK BATF DNAJA1 SNX24 EZH2 TFIP11 MEOX1 YPEL5 RNF113A ANKS3 RPS6KA5 IFNG C17orf100 PIM1 CNKSR3 ZC3H11D OR51S1 PTTG1 TXNRD3 LSM1 DENND1B TAS2R16 NALF1 DAPK3 C11orf71
SPATS2L EFCAB11 PLA1A LYPD2 ATL1 RSPRY1 TTC8 PKN3 TMPRSS9 FBXW9 GNB1L ONECUT1 SMC1B DCBLD1 ACAT2 TOB1 PAPOLB IGSF1 ICA1 GDNF ODAM PATE2 TM9SF4 H1-4 SLC25A14
TMA7 GJD2 CDH3 MIR23B SLU7 GBP6 RAB33A ULBP1 OR52D1 IKBKG OR52E8 ANKRD34B ZFYVE16 DNAAF10 TRIM60 HNF1A RORB CEP170B TNFRSF9 OPN1MW SLC9A8 CYP21A2 CCHCR1 ECT2L BTN1A1
MINDY3 PPM1K NUDT16L1 OR51B4 PAIP1 C4orf17 OR6N1 DYRK1A CFAP300 EPHX1 OR51T1 CD2 PRAMEF12 ACOX2 ATP1B3 SPDEF SNRPA RMND5A ATIC ENTPD1 SREK1IP1 ZNF281 AURKC RNPEP SFMBT1
SCGB3A2 ACSM3 APOOL PRR11 ERP44 RRM1 PCDHA11 EGLN1 ADGRL4 SH2D4A MTFR1 ELOB CHP1 IL36B PARD6A KIFAP3 LRRC17 IFI44L TMEM132B APCDD1 ACOX1 ODAD4 CABLES1 DDHD1 ELAVL2
EXOC6 TMTC3 VEGFD ZNF639 GSPT1 CRYBA1 GPRC6A ADAMTS5 MIR301A POU1F1 AOX1 MED31 NPEPPS POLR2M BTBD19 CFAP100 CITED4 C7orf25 TAOK3 NT5DC1 MCOLN3

Link: http://www.ncbi.nlm.nih.gov/gene/1820
